Phenotype: abnormal sporulation
Species: Schizosaccharomyces pombe
Database: PomBase single-locus phenotype annotations
Description: A cellular process phenotype in which ascospore formation is abnormal.
Identifier: FYPO:0000121
Synonyms: abnormal ascospore formation; sporulation defects
Parent terms: is a abnormal cellular process; is a developmental process phenotype
Child terms with annotated genes: abnormal ascospore wall assembly (3); abnormal prospore formation (50); abolished sporulation (52); delayed onset of sporulation (8); abnormal sporulation resulting in formation of ascus containing non-uniform spores (13); abnormal sporulation resulting in formation of ascus with more or fewer than four spores (118); abnormal nuclear separation after meiosis (11); abnormal sporulation resulting in formation of ascus containing anucleate spores (8); abnormal sporulation resulting in formation of ascus with four spores (2)

Genes whose perturbation gives this phenotype (136):
- alb1 (ribosome biogenesis protein Alb1): alb1delta (deletion, microscopy) PMID:28410370
- alr1 (alanine racemase Alr1): alr1delta (deletion, microscopy) PMID:28410370
- amf1 (transporter Amf1): amf1delta (deletion, microscopy) PMID:28410370
- amo1 (nuclear rim protein Amo1): amo1delta (deletion, microscopy) PMID:28410370
- apl1 (AP-2 adaptor complex subunit Apl1): apl1delta (deletion, microscopy) PMID:28410370
- arp10 (actin-like protein Arp10): arp10delta (deletion, microscopy) PMID:28410370
- atp5 (F0-ATPase delta subunit atp5): atp5delta (deletion, microscopy) PMID:28410370
- bit61 (Protor homolog, Bit61): bit61delta (deletion, microscopy) PMID:28410370
- bqt1 (bouquet formation protein Bqt1): bqt1delta (deletion, microscopy) PMID:28410370; bqt1delta (deletion, Other) PMID:16615890
- bqt2 (bouquet formation protein Bqt2): bqt2delta (deletion, microscopy) PMID:16615890
- bro1 (vacuolar protein-sorting protein): bro1delta (deletion, microscopy) PMID:28410370
- cam1 (calmodulin): cam1-E106V (amino_acid_mutation, Not assayed or wild type, microscopy) PMID:20833892; cam1-E69V (amino_acid_mutation, Not assayed or wild type, microscopy) PMID:20833892
- cbf11 (DNA-binding transcription factor, CBF1/Su(H)/LAG-1 family Cbf11): cbf11delta (deletion, microscopy) PMID:28410370
- cfh4 (chitin synthase regulatory factor): cfh4delta (deletion, microscopy) PMID:28410370
- cis4 (Golgi zinc importer, CDF family, Cis4): cis4delta (deletion, microscopy) PMID:28410370
- cit1 (citrate synthase Cit1): cit1delta (deletion, microscopy) PMID:28410370
- cmb1 (cytosine-mismatch-binding protein 1): cmb1delta (deletion, microscopy) PMID:28410370
- csc1 (FHA domain-containing protein): csc1delta (deletion, microscopy) PMID:28410370
- csn5 (COP9/signalosome complex protease subunit Csn5): csn5delta (deletion, microscopy) PMID:28410370
- csr103 (sec14 family protein): csr103delta (deletion, microscopy) PMID:28410370
- cta4 (P-type calcium transport ATPase Cta4): sev4-L5 (amino_acid_mutation, microscopy) PMID:16394583
- ctr1 (protein ctr1): ctr1delta (deletion, microscopy) PMID:28410370
- cuf2 (Cu metalloregulatory transcription factor Cuf2): cuf2delta (deletion, microscopy) PMID:22558440
- cwf12 (protein Cwf12): cwf12delta (deletion, microscopy) PMID:28410370
- cwf19 (protein Cwf19): cwf19delta (deletion, microscopy) PMID:28410370
- dbl3 (uncharacterized protein): dbl3delta (deletion, microscopy) PMID:28410370
- dcr2 (phosphoprotein phosphatase): dcr2delta (deletion, microscopy) PMID:28410370
- dep1 (Rpd3L histone deacetylase complex subunit, Sds3-like family protein Dep1): dep1delta (deletion, microscopy) PMID:28410370
- dfg501 (mannan endo-1,6-alpha-mannosidase): dfg501delta (deletion, microscopy) PMID:28410370
- dfg502 (mannan endo-1,6-alpha-mannosidase): dfg502delta (deletion, microscopy) PMID:28410370
- dli1 (meiotic dynein intermediate light chain Dli1/Dil1): dli1delta (deletion, microscopy) PMID:28410370
- ect1 (ethanolamine-phosphate cytidylyltransferase): ect1delta (deletion, microscopy) PMID:28410370
- erv46 (COPII-coated vesicle-associated protein Erv46): erv46delta (deletion, microscopy) PMID:28410370
- fal1 (ATP-dependent RNA helicase): fal1delta (deletion, microscopy) PMID:28410370
- fml2 (ATP-dependent 3'-5'-directionality DNA helicase fml2): fml2delta (deletion, microscopy) PMID:28410370
- fsc1 (fasciclin domain protein Fsc1): fsc1delta (deletion, microscopy) PMID:28410370
- ght6 (plasma membrane glucose/fructose:proton symporter Ght6): ght6delta (deletion, microscopy) PMID:28410370
- gos1 (SNARE protein Gos1): gos1delta (deletion, microscopy) PMID:28410370
- hip4 (histone H3.3-H4 chaperone, HIR complex subunit Hip4): hip4delta (deletion, microscopy) PMID:28410370
- hrd302 (protein Hrd302): hrd302delta (deletion, microscopy) PMID:28410370
- hst2 (histone deacetylase, Sirtuin family, NAD-dependent Hst2): hst2delta (deletion, microscopy) PMID:28410370
- irs4 (ENTH/VHS domain protein): irs4delta (deletion, microscopy) PMID:28410370
- ist1 (MVB sorting pathway protein): ist1delta (deletion, microscopy) PMID:28410370
- kms1 (protein Kms1): kms1delta (deletion, microscopy) PMID:9150257
- lcl3 (mitochondrial nuclease Lcl3, implicated in DNA repair): lcl3delta (deletion, microscopy) PMID:28410370
- lsk1 (P-TEFb-associated cyclin-dependent protein kinase Lsk1): lsk1delta (deletion, microscopy) PMID:28410370
- mad2 (mitotic spindle checkpoint protein Mad2): mad2delta (deletion, microscopy) PMID:28410370
- maf1 (RNA polymerase III-inhibiting protein Maf1): maf1delta (deletion, microscopy) PMID:28410370
- mde10 (ADAM family peptidase Mde10): mde10delta (deletion, microscopy) PMID:28410370
- met11 (methylenetetrahydrofolate reductase Met11): met11delta (deletion, microscopy) PMID:28410370
- meu14 (sporulation specific PIL domain protein Meu14): meu14delta (deletion, microscopy) PMID:28410370
- mit1 (SHREC complex ATP-dependent chromatin remodeller Mit1): mit1delta (deletion, microscopy) PMID:28410370
- mkt1 (post-transcriptional RNA stability regulator Mkt1): mkt1delta (deletion, microscopy) PMID:28410370
- mre11 (Mre11 nuclease): mre11-W248R (amino_acid_mutation, Not assayed or wild type, microscopy) PMID:23080121
- mug131 (protein Mug131): mug131delta (deletion, microscopy) PMID:28410370
- mug28 (RNA-binding protein Mug28, implicated in mRNA processing): mug28delta (deletion, microscopy) PMID:20410137
- mug62 (acetyl-CoA biosynthesis protein): mug62delta (deletion, microscopy) PMID:28410370
- naa20 (NatB N-acetyltransferase complex catalytic subunit Naa20): naa20delta (deletion, microscopy) PMID:28410370
- nab3 (poly(A)-binding protein Nab3): nab3delta (deletion, microscopy) PMID:28410370
- nap2 (nucleosome assembly protein Nap2): nap2delta (deletion, microscopy) PMID:28410370
- ncs1 (calcium-binding protein): ncs1delta (deletion, microscopy) PMID:28410370
- nop52 (Nop52 family nucleolar protein): nop52delta (deletion, microscopy) PMID:28410370
- ntp1 (alpha,alpha-trehalase Ntp1): ntp1delta (deletion, microscopy) PMID:28410370
- nup131 (nucleoporin, WD repeat Nup131): nup131delta (deletion, microscopy) PMID:28410370
- nxt1 (mRNA export receptor Nxt1): nxt1delta (deletion, microscopy) PMID:28410370
- oca3 (TPR repeat-containing protein Oca3): oca3delta (deletion, microscopy) PMID:28410370
- odr1 (haloacid dehalogenase-like hydrolase): odr1delta (deletion, microscopy) PMID:28410370
- osh41 (oxysterol binding protein): osh41delta (deletion, microscopy) PMID:28410370
- otg3 (alpha-1,3-galactosyltransferase Otg3): otg3delta (deletion, microscopy) PMID:28410370
- otu1 (ubiquitin-specific protease OTU1): otu1delta (deletion, microscopy) PMID:28410370
- oxr1 (V-type ATPase inhibitor and disassembly protein in response to oxidative stress Oxr1): oxr1delta (deletion, microscopy) PMID:28410370
- pcs2 (phytochelatin synthetase): pcs2delta (deletion, microscopy) PMID:28410370
- pfd5 (prefoldin subunit 5): pfd5delta (deletion, microscopy) PMID:28410370
- pfl3 (DIPSY family glycoprotein): pfl3delta (deletion, microscopy) PMID:28410370
- pgp1 (metallopeptidase Pgp1): pgp1delta (deletion, microscopy) PMID:28410370
- plc1 (phosphoinositide phospholipase C Plc1): plc1delta (deletion, microscopy) PMID:28410370
- poz1 (protein Poz1): poz1-intronless (partial_nucleotide_deletion, Not assayed or wild type, microscopy) PMID:41201383
- psy1 (plasma membrane SNARE Psy1): psy1-S1 (amino_acid_mutation, Not assayed or wild type, microscopy) PMID:19202289
- ptc3 (protein phosphatase PP2C catalytic subunit Ptc3): ptc3delta (deletion, microscopy) PMID:28410370
- pth1 (peptidyl-tRNA hydrolase Pth1): pth1delta (deletion, microscopy) PMID:28410370
- pyp1 (protein tyrosine phosphatase Pyp1): pyp1delta (deletion, microscopy) PMID:28410370
- qcr2 (ubiquinol-cytochrome-c reductase complex core protein Qcr2): qcr2delta (deletion, microscopy) PMID:28410370
- qcr6 (ubiquinol-cytochrome-c reductase complex subunit 8): qcr6delta (deletion, microscopy) PMID:28410370
- rap1 (telomere-binding protein Rap1): rap1delta (deletion, microscopy) PMID:11676924
- rdp1 (RNA-directed RNA polymerase (RDRC) Rdp1): rdp1delta (deletion, microscopy) PMID:28410370
- rga5 (Rho-type GTPase-activating protein Rga5): rga5delta (deletion, microscopy) PMID:28410370
- rhp6 (ubiquitin-conjugating enzyme E2 2): rhp6delta (deletion, microscopy) PMID:28410370
- ria1 (GTPase Ria1): ria1delta (deletion, microscopy) PMID:28410370
- rog1 (lipase): rog1delta (deletion, microscopy) PMID:28410370
- rpl44 (ribosomal L28e protein family domain-containing protein): rpl44delta (deletion, microscopy) PMID:28410370
- rpt4 (proteasome regulatory subunit Rpt4): rpt4delta (deletion, microscopy) PMID:28410370
- rrp6 (exosome 3'-5' exoribonuclease subunit Rrp6): rrp6delta (deletion, transcript expression level) PMID:32415063
- sec31 (COPII-coated vesicle-associated protein Sec31): sec31delta (deletion, microscopy) PMID:11839792
- ski3 (Ski complex TPR repeat subunit Ski3): ski3delta (deletion, microscopy) PMID:28410370
- spo15 (mitotic and meiotic spindle pole body protein, gamma tubulin complex linker-related Spo15): spo15delta (deletion, microscopy) PMID:28410370
- spo20 (phosphatidylinositol/phosphatidylcholine transfer protein Spo20): spo20-KC104 (amino_acid_mutation, Not assayed or wild type, microscopy) PMID:11294895
- spo3 (sporulation protein Spo3): spo3delta (deletion, microscopy) PMID:28410370
- spo4 (serine/threonine protein kinase (DDK family) Spo4): spo4delta (deletion, microscopy) PMID:28410370; spo4delta (deletion, microscopy) PMID:11739743; spo4-K95A (amino_acid_mutation, Not assayed or wild type, microscopy) PMID:11739743; 3 more
- spo6 (Spo4-Spo6 kinase complex regulatory subunit Spo6): spo6-DF (partial_nucleotide_deletion, Not assayed or wild type, microscopy) PMID:9528784
- spo9 (ER farnesyl pyrophosphate synthetase Erg20): spo9delta (deletion, microscopy) PMID:28410370; spo9delta (deletion, microscopy) PMID:17596513
- SPOM_SPAC1039.06 (D-serine ammonia-lyase activity): SPAC1039.06delta (deletion, microscopy) PMID:28410370
- SPOM_SPAC14C4.07 (transporter): SPAC14C4.07delta (deletion, microscopy) PMID:28410370
- SPOM_SPAC24H6.10C (phospho-2-dehydro-3-deoxyheptonate aldolase): aro4delta (deletion, microscopy) PMID:28410370
- SPOM_SPAC8E11.10 (sorbose reductase): SPAC8E11.10delta (deletion, microscopy) PMID:28410370
- SPOM_SPAPB1A11.02 (esterase/lipase): SPAPB1A11.02delta (deletion, microscopy) PMID:28410370
- SPOM_SPBC1683.12 (nicotinic acid plasma membrane transporter): SPBC1683.12delta (deletion, microscopy) PMID:28410370
- SPOM_SPBC28E12.02 (BICC1 family RNA-binding protein): SPBC28E12.02delta (deletion, microscopy) PMID:28410370
- SPOM_SPBC359.01 (amino-acid permease): SPBC359.01delta (deletion, microscopy) PMID:28410370
- SPOM_SPBC577.11 (uncharacterized protein): SPBC577.11delta (deletion, microscopy) PMID:28410370
- SPOM_SPBC8E4.03 (agmatinase 2): agm3delta (deletion, microscopy) PMID:28410370
- SPOM_SPBC8E4.05C (fumarate lyase): SPBC8E4.05cdelta (deletion, microscopy) PMID:28410370
- SPOM_SPBC947.06C (spermidine family transporter): SPBC947.06cdelta (deletion, microscopy) PMID:28410370
- SPOM_SPBPB10D8.01 (cysteine transporter): SPBPB10D8.01delta (deletion, microscopy) PMID:28410370
- SPOM_SPCC1494.01 (Fe/ascorbate oxidoreductase family protein): SPCC1494.01delta (deletion, microscopy) PMID:28410370
- SPOM_SPCC1672.09 (triglyceride lipase-cholesterol esterase): SPCC1672.09delta (deletion, microscopy) PMID:28410370
- SPOM_SPCC18B5.05C (phosphomethylpyrimidine kinase): SPCC18B5.05cdelta (deletion, microscopy) PMID:28410370
- SPOM_SPCC320.03 (transcription factor): rgt1delta (deletion, microscopy) PMID:28410370
- SPOM_SPCC777.03C (cysteine desulfurase nifs family protein): SPCC777.03cdelta (deletion, microscopy) PMID:28410370
- ssd2 (succinate-semialdehyde dehydrogenase): ssd2delta (deletion, microscopy) PMID:28410370
- ssp1 (calcium/calmodulin-dependent (CaMKK) protein kinase Ssp1): ssp1delta (deletion, microscopy) PMID:28410370
- stt4 (1-phosphatidylinositol 4-kinase Stt4): stt4delta (deletion, microscopy) PMID:28410370
- swc3 (Swr1 complex histone chaperone module subunit Swc3): swc3delta (deletion, microscopy) PMID:28410370
- syb1 (synaptobrevin family receptor): syb1-C98R (amino_acid_mutation, Knockdown, microscopy) PMID:23709180
- tgd1 (nucleotide-sugar 4,6-dehydratase): gal102delta (deletion, microscopy) PMID:28410370
- tgp1 (plasma membrane glycerophosphodiester transmembrane transporter): tgp1delta (deletion, microscopy) PMID:28410370
- tht2 (karyogamy protein Tht2): tht2delta (deletion, microscopy) PMID:28410370
- tif308 (translation initiation factor eIF3h (p40)): tif308delta (deletion, microscopy) PMID:19061185
- tsn1 (translin): tsn1delta (deletion, microscopy) PMID:28410370
- twf1 (twinfilin): twf1delta (deletion, microscopy) PMID:28410370
- ubp2 (ubiquitin hydrolase Ubp2): ubp2delta (deletion, microscopy) PMID:28410370
- uvi31 (cysteine-rich palmitoylated domain-containing protein): uvi31delta (deletion, microscopy) PMID:12521307
- wdr83 (WD repeat-containing protein): wdr83delta (deletion, microscopy) PMID:28410370
- win1 (MAP kinase kinase kinase Win1): win1delta (deletion, microscopy) PMID:28410370
- yea6 (NAD+ transporter): yea6delta (deletion, microscopy) PMID:28410370
- ypt7 (GTPase Ypt7): ypt7delta (deletion, microscopy) PMID:28410370
- zym1 (metallothionein Zym1): zym1delta (deletion, microscopy) PMID:28410370

Further genes annotated to more specific terms (178):
abo1, acp1, acp2, akr1, alm1, apc14, arp1, ask1, atg101, atg13, atg1802, atg2, atg5, bgs2, bqt4, byr2, cda1, cdc17, cdc2, cdt2, chs1, clp1, clr4, cnp3, crp79,
crs1, csn1, csn2, cut12, cut7, cyc1, ddb1, dhc1, dic1, dlc1, dma1, dmc1, dms1, edc1, ely5, erf2, erg2, erp2, erp5, exo2, fim1, fkh2, gaf1, gpa1, gtb1,
hop1, int6, isp3, isp6, iss10, jnm1, klp5, klp6, mal3, map1, mat1-Mi, mat2-Pi, mcp4, mcp6, mcp7, mei2, mei3, mei4, mes1, meu10, meu13, mfr1, mmc1, moa1, moc3,
mto1, mug117, mug123, mug146, mug174, mug184, mug27, mug5, mug57, mug97, mus81, myo1, nda3, neo1, npg1, npp106, nse1, num1, nup120, nup124, nup132, nup37, nup61, omt2, osh3,
pcp1, pdc2, pds5, pik1, pik3, pka1, pkl1, plo1, pms1, pom152, pom2, ppk16, pvg2, rad17, rec12, rec24, rec25, rec27, rec7, rec8, rep1, res2, rga2, rgs1, rik1,
rpt6, sal3, sde2, sec8, sec9, set7, sey1, sfr1, sgo1, sid4, skp1, slp1, sme2, spe2, spn2, spn6, spn7, spo13, spo14, spo2, spo5, spo7, SPOM_SPAC24B11.07C, SPOM_SPAC24H6.08, SPOM_SPCC417.09C,
srm1, ssm4, sst2, sst4, sst6, ste11, ste4, suc1, swi1, swi3, swi6, taz1, thi1, tht1, tip1, tpp1, ubi4, ubx3, ufd1, vps17, vps20, vps28, vps32, vps33, vps4,
vps5, ypt2, ypt3
